detection of oxygen
Caenorhabditis elegans, Gene Ontology annotations

The series of events in which an oxygen stimulus is received by a cell and converted into a molecular signal.

Identifier: GO:0003032
Parent terms: is a detection of chemical stimulus; is a response to oxygen levels
Aspect: biological process
Evidence codes: IMP mutant phenotype

Genes annotated directly (2):
- egl-46 (Transcription factor egl-46): involved in, IMP PMID:25395666
- glb-5 (Globin domain-containing protein): involved in, IMP PMID:19262507
